Organism: Homo sapiens
Source: Probes & Drugs

Targets (5):
- CA5A (carbonic anhydrase 5A): biochemical pActivity 5.03
- CA1 (carbonic anhydrase 1): biochemical pActivity 5.72
- CA2 (carbonic anhydrase 2): biochemical pActivity 5.95
- CA4 (carbonic anhydrase 4): biochemical pActivity 5.12
- CA5B (carbonic anhydrase 5B): biochemical pActivity 4.64

Compound: PD187146
